Staphylococcus aureus subsp. aureus MW2: curated Gene Ontology annotations
Source: UniProt-GOA
Evidence codes: EXP inferred from experiment; IPI physical interaction; ISS sequence or structural similarity

D-amino acid catabolic process (biological process, GO:0019478)
- dat (D-alanine aminotransferase): involved in, ISS

L-lysine biosynthetic process (biological process, GO:0009085)
- dapE (Succinyl-diaminopimelate desuccinylase): involved in, ISS

L-threonine metabolic process (biological process, GO:0006566)
- ilvA (L-threonine dehydratase biosynthetic IlvA): involved in, ISS

amino acid metabolic process (biological process, GO:0006520)
- gluD (NAD-specific glutamate dehydrogenase): involved in, ISS

cell redox homeostasis (biological process, GO:0045454)
- MW1318 (Bacilliredoxin MW1318): involved in, ISS
- MW1467 (Bacilliredoxin MW1467): involved in, ISS

cytolysis (biological process, GO:0019835)
- lytM (Glycyl-glycine endopeptidase LytM): involved in, ISS

fatty acid elongation (biological process, GO:0030497)
- fabG (3-oxoacyl-[acyl-carrier-protein] reductase FabG): involved in, ISS

glycerol metabolic process (biological process, GO:0006071)
- glpK (Glycerol kinase): involved in, ISS

obsolete D-amino acid biosynthetic process (biological process, GO:0046437)
- dat: involved in, ISS

peptidoglycan catabolic process (biological process, GO:0009253)
- sceD (Probable transglycosylase SceD): involved in, ISS
- isaA (Probable transglycosylase IsaA): involved in, ISS

peptidoglycan-based cell wall organization (biological process, GO:0031504)
- lytM: involved in, ISS

positive regulation of transcription by RNA polymerase II (biological process, GO:0045944)
- vraC (Transcriptional regulator VraC): involved in, ISS

propionate catabolic process (biological process, GO:0019543)
- acnA (Aconitate hydratase A): involved in, ISS

tricarboxylic acid cycle (biological process, GO:0006099)
- acnA: involved in, ISS

(S)-2-(5-amino-1-(5-phospho-D-ribosyl)imidazole-4-carboxamido) succinate lyase (fumarate-forming) activity (molecular function, GO:0070626)
- purB (Adenylosuccinate lyase): enables, ISS

2-methylisocitrate dehydratase activity (molecular function, GO:0047456)
- acnA: enables, ISS

3'-5' DNA helicase activity (molecular function, GO:0043138)
- recG (ATP-dependent DNA helicase RecG): enables, ISS

3-oxoacyl-[acyl-carrier-protein] reductase (NADPH) activity (molecular function, GO:0004316)
- fabG: enables, ISS

3-oxoacyl-[acyl-carrier-protein] synthase activity (molecular function, GO:0004315)
- fabF (3-oxoacyl-[acyl-carrier-protein] synthase 2): enables, ISS

4 iron, 4 sulfur cluster binding (molecular function, GO:0051539)
- acnA: enables, ISS

4,4'-diapophytoene desaturase (4,4'-diaponeurosporene-forming) activity (molecular function, GO:0102223)
- crtN (4,4'-diapophytoene desaturase (4,4'-diaponeurosporene-forming)): enables, ISS

ABC-type nickel transporter activity (molecular function, GO:0015413)
- nikE (Nickel import system ATP-binding protein NikE): enables, ISS
- nikD (Nickel import system ATP-binding protein NikD): enables, ISS

ATP hydrolysis activity (molecular function, GO:0016887)
- recG: enables, ISS

ATP-dependent diacylglycerol kinase activity (molecular function, GO:0004143)
- dagK (Diacylglycerol kinase): enables, ISS

D-alanine:2-oxoglutarate transaminase activity (molecular function, GO:0047810)
- dat: enables, ISS

DNA-binding transcription activator activity, RNA polymerase II-specific (molecular function, GO:0001228)
- vraC: enables, ISS

L-glutamate dehydrogenase (NAD+) activity (molecular function, GO:0004352)
- gluD: enables, ISS

N6-(1,2-dicarboxyethyl)AMP AMP-lyase (fumarate-forming) activity (molecular function, GO:0004018)
- purB: enables, ISS

NAD binding (molecular function, GO:0051287)
- gapA2 (Glyceraldehyde-3-phosphate dehydrogenase 2): enables, ISS
- gapA1 (Glyceraldehyde-3-phosphate dehydrogenase 1): enables, ISS

NADH dehydrogenase (quinone) (non-electrogenic) activity (molecular function, GO:0050136)
- MW0823 (Type II NADH:quinone oxidoreductase): enables, ISS

NADH-dependent peroxiredoxin activity (molecular function, GO:0102039)
- ahpC (Alkyl hydroperoxide reductase C): enables, ISS

NADP binding (molecular function, GO:0050661)
- fabG: enables, ISS

S-methyl-5-thioadenosine phosphorylase activity (molecular function, GO:0017061)
- pgeF (Peptidoglycan editing factor PgeF): enables, ISS

aconitate hydratase activity (molecular function, GO:0003994)
- acnA: enables, ISS

acyltransferase activity, transferring groups other than amino-acyl groups (molecular function, GO:0016747)
- MW0937 (Putative acetyltransferase MW0937): enables, ISS

adenosine deaminase activity (molecular function, GO:0004000)
- pgeF: enables, ISS

arginase activity (molecular function, GO:0004053)
- arg (Arginase): enables, ISS

dihydrolipoyllysine-residue succinyltransferase activity (molecular function, GO:0004149)
- odhB (Dihydrolipoyllysine-residue succinyltransferase component of 2-oxoglutarate dehydrogenase complex): enables, ISS

formate C-acetyltransferase activity (molecular function, GO:0008861)
- pflB (Formate acetyltransferase): enables, ISS

glutamine synthetase activity (molecular function, GO:0004356)
- glnA (Glutamine synthetase): enables, ISS

glyceraldehyde-3-phosphate dehydrogenase (NAD+) (phosphorylating) activity (molecular function, GO:0004365)
- gapA2: enables, ISS
- gapA1: enables, ISS

glycerol kinase activity (molecular function, GO:0004370)
- glpK: enables, ISS

glycine-tRNA ligase activity (molecular function, GO:0004820)
- glyQS (Glycine--tRNA ligase): enables, ISS

guanine phosphoribosyltransferase activity (molecular function, GO:0052657)
- hpt (Hypoxanthine-guanine phosphoribosyltransferase): enables, ISS

hypoxanthine phosphoribosyltransferase activity (molecular function, GO:0004422)
- hpt: enables, ISS

identical protein binding (molecular function, GO:0042802)
- mscL (Large-conductance mechanosensitive channel): enables, IPI with UniProtKB:P68806 PMID:19701184
- clpP (ATP-dependent Clp protease proteolytic subunit): enables, IPI with UniProtKB:P63786 PMID:21900233

isocitrate dehydrogenase (NADP+) activity (molecular function, GO:0004450)
- icd (Isocitrate dehydrogenase [NADP]): enables, ISS

mRNA 3'-UTR binding (molecular function, GO:0003730)
- acnA: enables, ISS

mRNA binding (molecular function, GO:0003729)
- acnA: enables, ISS

manganese ion binding (molecular function, GO:0030145)
- MW1694 (Mn(2+)-dependent dipeptidase MW1694): enables, ISS

metallodipeptidase activity (molecular function, GO:0070573)
- MW1694: enables, ISS

pantetheine-phosphate adenylyltransferase activity (molecular function, GO:0004595)
- coaD (Phosphopantetheine adenylyltransferase): enables, EXP PMID:24041904

peptidoglycan cross-bridge peptide endopeptidase activity (molecular function, GO:0061787)
- lytM: enables, ISS

phosphatidate cytidylyltransferase activity (molecular function, GO:0004605)
- cdsA (Phosphatidate cytidylyltransferase): enables, ISS

phosphoenolpyruvate-protein phosphotransferase activity (molecular function, GO:0008965)
- ptsI (Phosphoenolpyruvate-protein phosphotransferase): enables, ISS

proline:sodium symporter activity (molecular function, GO:0005298)
- putP (Sodium/proline symporter): enables, ISS

protein dimerization activity (molecular function, GO:0046983)
- glyQS: enables, ISS

protein histidine kinase activity (molecular function, GO:0004673)
- walK (Sensor protein kinase WalK): enables, ISS
- lytS (Sensor histidine kinase/phosphatase LytS): enables, ISS
- vraS (Sensor protein VraS): enables, ISS

protein tyrosine phosphatase activity (molecular function, GO:0004725)
- ptpA (Low molecular weight protein-tyrosine-phosphatase PtpA): enables, ISS

pyridoxal phosphate binding (molecular function, GO:0030170)
- dat: enables, ISS

succinyl-diaminopimelate desuccinylase activity (molecular function, GO:0009014)
- dapE: enables, ISS

superoxide dismutase activity (molecular function, GO:0004784)
- sodA (Superoxide dismutase [Mn/Fe] 1): enables, ISS
- sodM (Superoxide dismutase [Mn/Fe] 2): enables, ISS

tRNA dihydrouridine synthase activity (molecular function, GO:0017150)
- dus (Probable tRNA-dihydrouridine synthase): enables, ISS

thiaminase activity (molecular function, GO:0050334)
- tenA (Aminopyrimidine aminohydrolase): enables, ISS

type I site-specific deoxyribonuclease activity (molecular function, GO:0009035)
- hsdR (Type I restriction enzyme SauMW2ORF169P endonuclease subunit): enables, ISS

zinc ion binding (molecular function, GO:0008270)
- dapE: enables, ISS
- MW1694: NOT enables, ISS

cell septum (cellular component, GO:0030428)
- lyrA (Lysostaphin resistance protein A): located in, ISS

cytoplasm (cellular component, GO:0005737)
- esaB (Type VII secretion system accessory factor EsaB): located in, ISS
- dnaN (Beta sliding clamp): located in, ISS
- glnA: located in, ISS
- ahpC: located in, ISS
- pflB: located in, ISS

extracellular region (cellular component, GO:0005576)
- sspP (Staphopain A): located in, ISS
- ptpA: located in, ISS
- esxB (Type VII secretion system extracellular protein B): located in, ISS
- sbi (Immunoglobulin-binding protein Sbi): located in, ISS
- fib (Fibrinogen-binding protein): located in, ISS
- esxA (Type VII secretion system extracellular protein A): located in, ISS
- esxC (Type VII secretion system extracellular protein C): located in, ISS

plasma membrane (cellular component, GO:0005886)
- MW0823: located in, ISS
- ltaA (Proton-coupled antiporter flippase LtaA): located in, ISS
- sbi: located in, ISS
- lacE (PTS system lactose-specific EIICB component): located in, ISS
- essC (Type VII secretion system protein EssC): located in, ISS
- essB (Type VII secretion system protein EssB): located in, ISS
- lyrA: located in, ISS
- essA (ESAT-6 secretion machinery protein EssA): located in, ISS
- esaA (Type VII secretion system accessory factor EsaA): located in, ISS
